Organism: Homo sapiens
Source: Enrichr library lncHUB lncRNA Co-Expression
Set type: genes whose expression correlates most with the named gene across public RNA-seq samples
Resource: https://amp.pharm.mssm.edu/lnchub/

Genes (100):
CDH11, COL10A1, LOXL2, COL6A3, SH3PXD2B, ISLR, UBTD2, COL11A1, MMP2, FBN1, ANTXR1, LUM, COLEC12, PODN, OGN, MXRA5, COL5A2, COL1A1, POSTN, CRISPLD2, PDGFRB, LOXL1, COL15A1, ACTN1, CALHM5,
HTRA1, FLRT2, PRRX1, ADAMTS2, FBXL7, COL12A1, EMILIN1, PALLD, LRRC15, TGFB3, AFAP1, PXDN, OLFML2B, ROR2, ADAMTS12, BGN, LAMA2, GALNT10, MICAL2, THBS2, OMD, TGFB2, GPX8, MRC2, TIMP2,
FAM114A1, SSC5D, GLT8D2, FSTL1, FKBP7, FAP, COL6A1, COL16A1, ITGA11, ITGBL1, OLFML3, CCN4, COL3A1, CHSY1, TMEM119, P4HA3, DCHS1, OLFML1, PLXDC2, MMP14, PARVA, ZNF469, SPARC, COL14A1, P3H1,
BNC2, ITGB5, SEC24D, AEBP1, ADAM12, ADGRA2, SEC23A, COL5A1, EDNRA, CTHRC1, ASPN, TSHZ3, CAVIN1, GXYLT2, GAS1, GLI3, SFRP2, ARHGAP1, CILP2, COL6A2, FRMD6, ROR1, COL8A2, CILP, COL1A2

Gene list: TGFB3-AS1
